Organism: Schizosaccharomyces pombe
Source: Gene Ontology annotations
Aspect: molecular function
Evidence codes: IBA biological aspect of ancestor; IDA direct assay; IEA electronic annotation

Genes annotated directly (2):
- gda1 (guanosine diphosphatase): enables, IDA PMID:12686557; IDA PMID:14612233; IEA; IBA
- ynd1 (apyrase): enables, IDA PMID:12686557; IBA

GO term: GDP phosphatase activity
Catalysis of the reaction: GDP + H2O = GMP + phosphate.
Identifier: GO:0004382
Synonyms: guanosine diphosphatase activity; guanosine-diphosphatase activity
Parent terms: is a nucleoside diphosphate phosphatase activity
